microRNA set: positive regulation of glucokinase activity (GO:0033133)
Species: Mus musculus
Database: miEAA, GO Annotations indirect mature

microRNAs (5):
- mmu-miR-17-5p
- mmu-miR-377-3p
- mmu-miR-324-3p
- mmu-miR-1929-5p
- mmu-miR-425-5p
